# Peritoneal Mesothelioma

Organism: Homo sapiens
Source: Harmonizome dataset DisGeNET Gene-Disease Associations
Set type: disease
Association: gene-disease associations curated from genetic association studies
Measurement: genetic association by data aggregation from genome-wide association and other genetic association studies

A peritoneum cancer that develops from cells of the mesothelium and is located_in the peritoneum. (Human Disease Ontology, DOID_1788)

Genes (30):
FUT4 ESR2 RPE65 MAPK1 BAP1 KRT20 TRAF7 CDC50B EGFR CDKN2A MET TWIST1 EPHB2 CD274 E2F1 CEACAM5 PGR NF2 LIAT1 CKAP4 SDC1 SMUG1 TP63 TLR3 MAPK13
ALK UVRAG PAX8 ATM KAZALD1

Link: https://www.disgenet.org/browser/0/1/0/C1377610
